Organism: Drosophila melanogaster
Source: Gene Ontology annotations
Aspect: cellular component
Evidence codes: IBA biological aspect of ancestor; IDA direct assay

Genes annotated directly (9):
- CG10931 (uncharacterized protein): part of, IBA
- MBD-R2 (MBD-R2): part of, IDA PMID:20620953; IDA PMID:20620954; IBA
- Rcd1 (Reduction in Cnn dots 1): part of, IDA PMID:20620954; IBA
- Rcd5 (Reduction in Cnn dots 5): part of, IDA PMID:20620954; IBA
- dgt1 (dim gamma-tubulin 1): part of, IDA PMID:20620954; IDA PMID:22723752; IBA
- wds (will die slowly): part of, IDA PMID:20620954; IBA
- nsl1 (non-specific lethal 1): part of, IDA PMID:20620954; IDA PMID:22723752; IBA
- mof (males absent on the first): part of, IDA PMID:20620953; IDA PMID:20620954; IDA PMID:22723752; IBA
- CG1894 (uncharacterized protein): part of, IBA

GO term: NSL complex
A histone acetyltransferase complex that catalyzes the acetylation of a histone H4 lysine residues at several positions. In human, it contains the catalytic subunit MOF, NSL1/KIAA1267, NSL2/KANSL2, NSL3/KANSL3, MCRS1, PHF20, OGT1, WDR5 and HCF1.
Identifier: GO:0044545
Synonyms: non-specific lethal complex
Parent terms: is a H4 histone acetyltransferase complex
